# metyrapone CTD 00006328

Organism: Homo sapiens
Source: Enrichr library DSigDB
Set type: genes related to a drug: targets, kinase assay hits, perturbation signatures and literature links
Resource: http://tanlab.ucdenver.edu/DSigDB/DSigDBv1.0/

Genes (14):
ABCC3, ATF6, CASP4, CYP1A2, CYP3A4, DDIT3, DHRS7, HSD11B1, HSD11B2, HSPA5, MAP1LC3B, NR1I2, NR1I3, POMC
